# protein tetramerization

Organism: Escherichia coli K-12
Source: Gene Ontology annotations
Aspect: biological process
Evidence codes: IEA electronic annotation

The formation of a protein tetramer, a macromolecular structure consisting of four noncovalently associated identical or nonidentical subunits.

Genes annotated directly (1):
- secB (protein export chaperone SecB): involved in, IEA

Further genes annotated to more specific terms (48):
- ansA (L-asparaginase 1)
- ansB (L-asparaginase 2)
- aspA (aspartate ammonia-lyase)
- betB (betaine aldehyde dehydrogenase)
- can (carbonic anhydrase 2)
- fabI (enoyl-)
- folM (dihydromonapterin reductase)
- gabD (succinate-semialdehyde dehydrogenase (NADP(+)) GabD)
- gldA (L-1,2-propanediol dehydrogenase/glycerol dehydrogenase)
- glgC (glucose-1-phosphate adenylyltransferase)
- gmhA (D-sedoheptulose 7-phosphate isomerase)
- gpt (xanthine-guanine phsophoribosyltransferase)
- gshB (glutathione synthetase)
- guaB (inosine 5'-monophosphate dehydrogenase)
- gutQ (D-arabinose 5-phosphate isomerase GutQ)
- hiuH (hydroxyisourate hydrolase/transthyretin-related protein)
- hpt (hypoxanthine phosphoribosyltransferase)
- kbaY (tagatose-1,6-bisphosphate aldolase 1)
- kdsD (D-arabinose 5-phosphate isomerase KdsD)
- ldhA (D-lactate dehydrogenase)
- matP (macrodomain Ter protein)
- metC (cystathionine beta-lyase/L-cysteine desulfhydrase/alanine racemase)
- nadR (DNA-binding transcriptional repressor/NMN adenylyltransferase NadR)
- nagA (N-acetylglucosamine-6-phosphate deacetylase)
- patD (gamma-aminobutyraldehyde dehydrogenase)
- pepP (Xaa-Pro aminopeptidase)
- pfkA (6-phosphofructokinase 1)
- ppc (phosphoenolpyruvate carboxylase)
- ppnN (nucleotide 5'-monophosphate nucleosidase)
- pyrG (CTP synthetase)
- rapZ (RNase adaptor protein RapZ)
- rarA (replication-associated recombination protein A)
- rfbA (glucose-1-phosphate thymidylyltransferase 1)
- rhaA (L-rhamnose isomerase)
- rihA (pyrimidine-specific ribonucleoside hydrolase RihA)
- rihB (pyrimidine-specific ribonucleoside hydrolase RihB)
- rne (ribonuclease E)
- speA (biosynthetic arginine decarboxylase)
- srlD (sorbitol-6-phosphate 2-dehydrogenase)
- ssuD (FMNH2-dependent alkanesulfonate monooxygenase)
- tauD (taurine dioxygenase)
- thrA (fused aspartate kinase/homoserine dehydrogenase 1)
- ydfG (3-hydroxy acid dehydrogenase YdfG)
- ydiF (putative acetate-CoA transferase YdiF)
- ydjI (L-glycero-L-galacto-octuluronate-1-phosphate aldolase)
- yeiG (S-formylglutathione hydrolase/S-lactoylglutathione hydrolase)
- yieF (quinone reductase)
- yihU (3-sulfolactaldehyde reductase)

Identifier: GO:0051262
Synonyms: protein tetramer assembly; protein tetramer biosynthesis; protein tetramer biosynthetic process; protein tetramer formation
Parent terms: is a protein complex oligomerization
Child terms with annotated genes: protein homotetramerization (48)
